Organism: Homo sapiens
Source: ChEA3 tissue library, skin
Content: genes co-expressed with the factor in samples of this tissue

Co-expressed genes (300):
FAU, RPL8, MIF, RPL35, RPS5, CHCHD2, RPLP0, COX8A, CHLSN, LSM4, SNRPD2, NPM3, CYC1, AP2S1, RPL29, PHB1, ARL6IP4, NDUFB7, UBA52, MRPL41, TRMT112, MZT2B, EIF3G, RPS10, RPL19,
SNRPB, RUVBL2, MRPL23, MRPS34, RPS28, APRT, AHCY, EEF1D, C1orf122, RPS14, HSD17B10, RPL18, IMPDH2, GPX1, RPL10, URM1, RPL27A, RPS17, COPE, EIF3K, PPP1R14B, ISOC2, TSEN34, AP1S1, NDUFB10,
PSMA7, ADRM1, TSPO, COX5B, TMSB10, STUB1, NME1, SSNA1, AAMP, MRPL12, MRPL38, ARF5, ALYREF, RPS21, PRDX5, OAZ1, MRPS26, TUFM, RPL10A, PSMD8, PFDN6, DCTPP1, METTL26, UQCRH, UBE2M,
GUK1, C1QBP, ERI3, BRMS1, PRELID1, MRPL11, GET3, RPS18, NXT1, SF3B5, MRTO4, RAB5IF, CIAO2B, LMAN2, TMEM141, MPDU1, HSPBP1, AC012314.1, AC012314.2, AC012314.3, AC012314.4, AC012314.5, AC012314.6, BAK1, RPS3,
APH1A, NHP2, PPP1CA, POLDIP2, NDUFA13, SLC35B2, RPS7, BAX, SIGMAR1, TIMM13, WDR18, RPS19BP1, PPP4C, STOML2, ACOT7, ADISSP, MRPL28, TSR3, IDH3B, MRPL4, DDT, NDUFV1, RPS2P5, SCAND1, EIF6,
TMED9, NDUFB11, NDUFAB1, NT5C, COPZ1, TRAPPC3, TSSC4, SLX9, GFUS, NAA38, DNPH1, EDF1, AKR7A2, DGCR6L, PTPA, NAA10, TMEM147, YIF1A, NELFE, MRPL37, AURKAIP1, PSMD13, TBCB, PPIA, ATP5ME,
BABAM1, PRMT1, WDR46, PPP1R35, LSM7, ARMC6, PFN1, BAD, CCDC124, APEH, IMP3, OVCA2, RPS15, DDOST, NDUFA11, CLTA, FBL, POLD2, CCT3, PIN1, RPSA, AUP1, GFER, HINT1, RRP7A,
DDX49, S100A13, NAXE, TRIP6, SNX17, TMEM160, SLC25A1, PPIH, SELENOH, SHMT2, PRMT5, GALE, SUMO3, POP7, MLF2, NDUFS6, DMAC1, DYNC2I2, UQCRFS1, EIF3D, SENP3, MRPL17, PTGES2, ZNHIT1, SLC25A6,
EIF5A, CLIC1, TXNL4A, ATP5F1E, ARFIP2, ACD, EIF4EBP1, PUF60, RPL12, TRAPPC1, TBCA, MYDGF, RPS16, RPL36, CD2BP2, SDHAF1, GTF2H4, RPUSD1, SLC25A11, GSS, NOC4L, FPGS, PDAP1, PHF5A, TAX1BP3,
RPL22L1, SDF2L1, FIS1, BANF1, ELOB, RBM42, ATP5MC2, MVB12A, PES1, ASL, TAGLN2, MRPL24, MPG, ZNF787, SEC61B, NDUFS8, CDK4, RPS6KA4, RPS12, GSTP1, ATAD3A, RALY, IRAK1, RHOC, MRPL54,
DOHH, TOMM40, SLC25A39, COX4I1, CCNQ, NUBP2, UBL5, YDJC, ECHS1, ITPA, UQCR11, DDRGK1, MRPL53, GPS1, ARL2, TWF2, HAX1, KARS1, ATP5MF, WDR83OS, ECSIT, POLR2C, SLC33A2, SRM, POLR2E,
NFKBIL1, B4GALT2, MRPS2, TMEM9, GRWD1, IMPDH1, FTSJ1, MAF1, RPS26, THOC3, BCL2L12, STX10, DUT, RPL13A, TRMT61A, MRPS12, POLR2G, TRIR, EXOSC5, HDHD5, DPP3, TMEM256, CCT7, NELFB, RPL7A

Transcription factor: NME2 (NME/NM23 nucleoside diphosphate kinase 2)
